Disease: Meier-Gorlin syndrome
Species: Danio rerio
Database: Alliance of Genome Resources disease annotations
Description: A syndrome that is characterized by bilateral underdevelopment of the external ear, short stature, absent or underdeveloped patellae and severe prenatal and postnatal growth retardation.
Identifier: DOID:0060306
Synonyms: ear, patella, short stature syndrome; EPS; microtia, absent patellae, micrognathia syndrome
Parent terms: is a syndrome; is a Congenital Microtia; is a Micrognathism; is a Growth Disorders
Child terms with annotated genes: Meier-Gorlin syndrome 9 (1); Meier-Gorlin syndrome 8 (1); Meier-Gorlin syndrome 1 (1); Meier-Gorlin syndrome 2 (1); Meier-Gorlin syndrome 3 (1); Meier-Gorlin syndrome 4 (1); Meier-Gorlin syndrome 5 (1); Meier-Gorlin syndrome 6 (1); Meier-Gorlin syndrome 7 (1)
Evidence codes: IEA electronic annotation; TAS traceable author statement

Associated genes (6):
- cdc6 (cell division cycle 6 homolog (S. cerevisiae)): implicated, TAS (tsu21cd) PMID:28985365
- gins3 (GINS complex subunit 3): implicated via orthology, IEA based on PSF3 (Sce)
- mcm5 (minichromosome maintenance complex component 5): implicated via orthology, IEA based on MCM5 (Sce)
- orc4 (origin recognition complex, subunit 4): implicated via orthology, IEA based on ORC4 (Sce)
- cdc45 (CDC45 cell division cycle 45 homolog (S. cerevisiae)): implicated via orthology, IEA based on CDC45 (Sce)
- bmp5 (bone morphogenetic protein 5): implicated via orthology, IEA based on Bmp5 (Mmu)

Further genes annotated to more specific terms (4):
orc1, cdt1, gmnn, orc6
